Organism: Drosophila melanogaster
Source: TFLink, small- and large-scale evidence

Targets (39):
CG32564 CG32563 CAH8 pigs CG42392 Irbp18 APP-BP1 hoe1 Kif3C unc-104 RapGAP1 CG13894 CG8630 bbg Hex-A l(1)G0196 Hsc70-5 CG7059 CG32017 CG5348 CG32243 Asator dati CG8547 CG31997
PlexA CG18656 bbg-RC Ldh mrt ine cno CG42458-RA plexA-RB bowl Gpo1 CG11357 CG8531 CG43246

Transcription factor: Dmel\CG13894 (uncharacterized protein)
